Partial duplication of thumb phalanx
Homo sapiens, DisGeNET, all sources

UMLS: C4082168
Class: Anatomical Abnormality

Score 0.1 to 0.3 (12):
FGF10, FGFR3, FGFR2, GLI1, RPS19, SALL1, TBX5, CHSY1, INTU, DACT1, CHD7, NUP107
